Gene list: THERAPEUTIC HORMONE
Species: Homo sapiens
Database: Harmonizome dataset DGIdb Drug Targets 2026
Link: https://dgidb.org/results?searchType=drug&searchTerms=THERAPEUTIC HORMONE
Set type: drug
Association: protein-drug associations by data aggregation and curation
Measurement: association by data aggregation

Genes (43):
EMP2, DBI, ABCG4, ACADM, SRY, PIP, EIF2B1, PTGDS, TBP, HYAL2, LIPA, TNFRSF11B, HMOX2, TFAP2A, ATP7A, MT1H, TFF2, TDO2, AMH, IGFBP1, CYP27A1, HMOX1, AQP9, SLCO1A2, CYP3A7,
NPPC, CTSL, NOP2, NR5A1, LIF, KCNA5, E2F1, ANPEP, BGLAP, DDIT3, IL2RA, SLC2A4, CSF2, SSTR2, BRCA1, TNF, BDNF, SLC6A4
